Organism: Homo sapiens
Source: Alliance of Genome Resources disease annotations
Evidence codes: IAGP association of genotype and phenotype; IEA electronic annotation

Associated genes (2):
- PBX1 (PBX homeobox 1): implicated via orthology, IEA based on Pbx1 (Mmu) | implicated, IAGP; IAGP PMID:29036646
- SON (SON DNA and RNA binding protein): implicated, IAGP PMID:31005274

Disease: congenital anomalies of kidney and urinary tract syndrome with or without hearing loss, abnormal ears, or developmental delay
A syndrome characterized by variable congenital anomalies of the kidney and urinary tract and variable presentation of ear abnormalities, hearing loss, and global developmental delay that has material basis in heterozygous mutation in the PBX1 gene on chromosome 1q23.3 or deletion of a genomic region that includes the PBX1 gene.
Identifier: DOID:0112359
Synonyms: CAKUTHED
Parent terms: is a autosomal dominant disease; is a urinary system disease; is a syndrome; is a Multiple Abnormalities
